kinetochore adaptor activity
Xenopus laevis, Gene Ontology annotations

The binding activity of a protein that brings the kinetochore and another molecule into contact, permitting those molecules to function in a coordinated way.

Identifier: GO:0140483
Parent terms: is a protein-macromolecule adaptor activity
Aspect: molecular function
Evidence codes: IDA direct assay; ISS sequence or structural similarity

Genes annotated directly (2):
- ndc80.S (NDC80 kinetochore complex component S homeolog): enables, ISS
- zw10.L (zw10 kinetochore protein L homeolog): enables, IDA PMID:15824131
